ClinVar Gene-Phenotype Associations
Organism: Homo sapiens
Source: Harmonizome
SNP-phenotype associations curated by ClinVar users from various sources

UROD (Hepatoerythropoietic porphyria)
IRF8 (Autosomal dominant CD11C+/CD1C+ dendritic cell deficiency)
EIF4A3 (Richieri Costa Pereira syndrome)
TNNI3 (Dilated cardiomyopathy 1FF)
ST3GAL3 (Mental retardation, autosomal recessive 12)
NKX2-6 (Conotruncal heart malformations)
FLNB (Atelosteogenesis type 1; Atelosteogenesis I is a perinatally lethal skeletal dysplasia characterized by severe short-limbed dwarfism, joint dislocations, club feet along with distinctive facies and radiographic findings. (Orphanet Rare Disease Ontology, Orphanet_1190))
CABP4 (Congenital stationary night blindness, type 2B)
HSF4 (Cataract, zonular)
SCN3B (Atrial fibrillation, familial, 16)
EZH2 (Weaver syndrome; OMIM mapping confirmed by DO. [LS]. (Human Disease Ontology, DOID_14731))
AR (Reifenstein syndrome)
ELN (Supravalvar aortic stenosis; a narrowing, diffuse constriction or obstruction of the ascending aorta located just distal to the aortic valve at the aortic root (Mammalian Phenotype Ontology, MP_0010471))
ARX (Epileptic encephalopathy, early infantile, 1)
TPI1 (Triosephosphate isomerase deficiency; A glucose metabolism disorder that is characterized by chronic haemolytic anaemia, cardiomyopathy, susceptibility to infections and severe neurological dysfunction, and has_physical_basis_in the triosephosphate isomerase enzyme (TPI1) gene inherited as an autosomal recessive trait. (Human Disease Ontology, DOID_0050884))
ALG12 (Congenital disorder of glycosylation type 1G)
CYBB (Chronic granulomatous disease, X-linked)
DSC2 (Arrhythmogenic right ventricular cardiomyopathy, type 11)
DOK7 (Myasthenia, limb-girdle, familial)
OTX2 (Pituitary hormone deficiency, combined, 6)
TWIST1 (Saethre-Chotzen syndrome; An acrocephalosyndactylia that has_material_basis_in a genetic mutation in the TWIST1 gene which results_in premature fusion located_in skull. (Human Disease Ontology, DOID_14768))
PAX6 (Foveal hypoplasia and presenile cataract syndrome)
COA8, COX10, COX14, COX6B1, FASTKD2, SCO1 (Cytochrome-c oxidase deficiency)
ASNS (Asparagine synthetase deficiency)
ITPA (Inosine triphosphatase deficiency)
FLNB (Larsen syndrome, dominant type)
CYB5R3 (METHEMOGLOBINEMIA, TYPE I)
TTN (Distal myopathy Markesbery-Griggs type)
PXDN (Sclerocornea, autosomal recessive)
MBTPS2 (Palmoplantar keratoderma, mutilating, with periorificial keratotic plaques, X-linked)
